Organism: Homo sapiens
Source: Harmonizome dataset TargetScan Predicted Conserved microRNA Targets
Set type: microRNA
Association: target gene-microRNA associations predicted using conserved miRNA seed sequences
Measurement: association by computational motif search

Genes (221):
CARF, SRSF2, DCAF7, OSMR, ELMO2, SLC10A6, FAT4, SLC15A1, HNRNPUL2, SOS2, NT5E, HOXD13, ST6GALNAC5, IL17RD, CTDSPL2, CNOT6, LAMC1, SLF2, ERBB4, PLXNC1, E2F6, MSANTD2, KLHL15, SLC39A5, KCNJ2,
MMP19, LAMC2, AP2M1, ARID3B, NSF, UBP1, PRR14L, FLI1, ANKRD13A, ANAPC15, ADAMTSL3, HEG1, MCL1, CLSTN1, KCNE1, ATXN1, RUNX1T1, ALKBH5, CBX7, KIAA0825, SIAH1, ARHGEF15, ARNT, FHDC1, ETV1,
GNAO1, BAZ2A, SRSF6, SKAP2, CADM1, PLAU, TENM4, ARHGEF12, RGS9BP, JMY, ZNF248, STMN1, DIO2, SLC23A2, CAPRIN1, CALB1, LAMP2, DMXL2, WDR82, EN2, CAMTA1, PPTC7, ABI2, IRF2BPL, TBL1XR1,
LRP4, FAM131B, ETV6, DUSP7, FLRT3, HELZ, CALM1, GRB7, NOVA1, CDC50A, TGFBR3, ST6GALNAC3, TGFB2, ING5, YWHAZ, AAK1, RSF1, SNX27, SLC16A6, KDM5C, WDR48, TAOK1, ZHX3, STX16, PTBP1,
CNBP, ARMC1, MMP14, ZSWIM5, ATP5PB, POLR2J3, PLAG1, ZNF365, MAP3K3, SON, C6orf132, CCND1, ZDHHC18, PPP2R5C, HYOU1, AGPAT3, TRAFD1, FGF1, BRWD3, KRAS, SYT1, ZMAT3, SORCS1, PDE10A, ANK3,
AJUBA, FOXO4, AQP2, KIT, C1orf122, MED14, TSC1, PSEN1, MMD2, MGAT3, SOX5, GPR146, INO80D, ETS1, BRPF1, ATOH8, GABPA, C1GALT1, KCNH8, KLHL2, SHISA9, TCF4, CALU, FARP1, LOXL4,
ANKFY1, TSPYL5, GDF11, TAOK2, MAPK10, HOXC9, LRRC8A, TANC2, IGFBP5, SPOPL, RGL1, FOXN2, SPECC1L, IGSF3, GSG1L, GBA2, IGF2BP1, MMP16, BCL2L2, ACVRL1, CDK17, DENND5B, ZNF385C, FGD6, NPAS4,
CCNJL, TMEM260, DNAJB9, RFT1, KIAA1549L, MARK2, RORA, TRIB2, ZNF618, GSR, LGR4, MKLN1, ADCY9, NUFIP2, SELENON, KCTD7, DNAJC16, LRATD1, CSRNP3, ARHGAP39, IDE, PAIP2B, SIX4, FAXC, RNF222,
CREBRF, SLC24A4, HYCC2, DYRK1A, CTIF, BICD2, JADE2, CELSR2, ARHGAP19, FAIM2, PPARGC1A, DVL3, RBM8A, N4BP3, GXYLT1, RBMS1, HIC2, GSE1, DOK6, MBNL3, NEDD4L

Set: hsa-miR-193a-3p
Link: http://www.targetscan.org/cgi-bin/targetscan/vert_70/targetscan.cgi?mirg=hsa-miR-193a-3p
